Organism: Homo sapiens
Source: Comparative Toxicogenomics Database

Marker or mechanism genes (5):
- HLA-B (major histocompatibility complex, class I, B): PMID 6402089, 6605118
- FAS (Fas cell surface death receptor): PMID 15169653
- CFB (complement factor B): PMID 6605118
- MUSK (muscle associated receptor tyrosine kinase): PMID 22981737, 27119269
- HLA-DPB1 (major histocompatibility complex, class II, DP beta 1): PMID 17956852

Therapeutic target genes (1):
- POMC (proopiomelanocortin): PMID 4323972

Disease: Myasthenia Gravis
Identifier: MESH:D009157
